Organism: Homo sapiens
Source: Enrichr library TISSUES Experimental 2025
Set type: genes or proteins expressed in a tissue or cell type
Resource: https://tissues.jensenlab.org/Search

Genes (486):
ATP1B3, P4HTM, CKB, NDUFC1, GAP43, XPNPEP3, RPS16, REEP5, HSPA2, INO80B, UBA1, OTUD6B, GRINA, ZNF365, UQCRB, RPS24, RPLP1, NDRG1, TPI1, QDPR, GABARAP, RPL37, RTN3, NSG2, MYL6B,
PLEKHA7, SEC62, ATP6V1F, GSTA4, ANK2, PEBP1, MORF4L2, TAGLN3, ATP6V0E2, PPP2CB, SNU13, AP2A1, NDUFB9, UBA52, OCIAD1, TSPYL1, GNB1, FTH1, SKP1, WNT3A, SNAP25, PARK7, ETNPPL, BEX2, ATF4,
DKK3, CSRP1, NDUFB11, TMA7, TMSB10, RNF11, TBCB, PGAM4, ARF3, ATP2A2, SLC25A5, APOE, PENK, TLE5, RPL5, SERINC3, DDX5, SV2A, GHITM, NME7, POGZ, HSPA1A, NDUFAB1, NUP210L, EIF3L,
SFTPA2, PLP1, TIMM22, RPL35A, COX7B, CHGA, RPL8, EIF4H, APLP1, PRAM1, SCRN1, NGRN, YWHAZ, ITM2B, PSMC1, SCG2, S100A13, KMT5C, MAP1B, LONP1, CD99, EEF2, PEG3, RAB6B, COX7A2,
CYP46A1, TSC22D1, ATP5F1B, GRIA2, RPL35, NFE2L1, RACK1, SCD, DPYSL2, COX8A, ENSA, PFDN5, HSP90AB1, GLO1, SET, JUND, BEX3, APP, CS, ATP5F1A, RPLP0, FSCB, SEPTIN7, CUTA, ADD1,
RPS4X, RPS28, HNRNPA2B1, TLCD3B, RPLP2, HINT1, TUBA1A, PIP4K2A, AKR1B1, NDUFS5, S100A9, ENO1, CPE, PHB2, ZMIZ1, CIRBP, NDUFB4, UBL5, NRGN, ATP6V0C, PEA15, HSPA5, SARAF, B2M, EIF4A2,
RPL36A, RPL4, RGS4, DDX55, PAQR6, RPL38, HNRNPK, NDRG2, ATP6V1G2, UGP2, RNASE1, MOBP, TMEM63B, KLC1, CNTNAP1, CWC22, VIM, CD63, DDX17, RPL10A, COX5B, SNX32, ROMO1, PPA1, CYFIP2,
NDUFC2, MYO18B, KIF23, ENO2, SERPINE2, PLCD1, ATP5PO, ATP5PB, GPM6A, NDFIP1, HDAC1, UQCRH, YWHAH, POMP, PPP3CA, CLIP3, ATP1A2, IL6, GAS7, CLTC, CYCS, MORF4L1, GPX4, EIF4G2, FAM111B,
OAZ1, FUS, RPS5, PNMA2, RPL39, INA, GDI1, ATP6V0D1, NNAT, REC114, EIF3CL, FKBP1C, RPS15, B4GAT1, ZNF28, CAMK2N2, ABAT, RPS19, GPRC5B, RPS6, SLC25A6, GRTP1, RHOB, MGST3, CBX6,
SCAND3, HAX1, MTCH1, UBC, TMEM54, LDHA, AFTPH, AARS2, TCEAL6, DNAJC5, LAMTOR1, ARNT2, SARS1, RPS14, TERF2IP, ARPP21, RPS25, CHN1, SLC1A3, EML6, PPT1, STMN2, CXXC1, RPS13, H2AZ1,
OLFM1, SNRPD2, ARL6IP1, PCP4, RPL11, H3-5, SIRT2, APOD, PXMP2, RAB23, RPL6, RPS15A, PRKCB, ABHD17A, NME2, GOLT1A, SCN1B, RPS3A, GANAB, GSK3A, LZTS1, AGXT, PJVK, KIF5C, RPL19,
NDUFA1, SLC38A1, CALM1, CLU, MYL12A, FYRD1, OFD1, HSPA1B, MYL6, GPM6B, RPL18A, NDUFB1, ATP5MJ, RPL9, S100B, NDUFA12, NFKBIA, INPP5F, DYNLL1, KIAA0513, SPATA9, COX6A1, ATP5PF, RPL37A, NDRG4,
GABARAPL2, RPS7, NDUFB8, VPS52, NEDD8, SRP14, CYB5R3, SLC25A3, CAMK2N1, COX6C, HSPD1, DDX24, BPHL, CSTB, MRFAP1, TSPAN7, HTRA1, PPP1R1B, EEF1A2, NSF, UCHL1, PRKAR1A, COX4I1, ZNF786, VDAC2,
EEF1B2, CALM3, CDK2AP1, TPT1, PFKM, MAP1LC3B, NPPC, UQCR10, SERPINI1, ATP5MK, AARS1, ANAPC11, RBFOX2, EPB41L5, TSPAN3, RETSAT, NAP1L3, ARL8B, UBB, YWHAQ, RPS21, MAST3, SPARCL1, CST3, TUBA4A,
ARPP19, SYT4, MTPN, USP11, CALM2, FAM171A1, SATB1, RTN4, GJA1, PKM, RPS9, DBNDD2, TOMM40, DYNLRB1, MOAP1, RTN1, NRN1, ARHGAP21, HSP90AA1, UQCRFS1, ALDH2, RPS26, RPL32, RSF1, RPS23,
TMEM59L, TIMM8B, SOD1, PRKACB, PRDX1, TOMM20, TOMM7, RUNDC3A, ARL6IP5, RPL23, GARS1, COXFA4, PREPL, PNMA1, TUBB4A, RPL34, PRG2, ATP5PD, SYT1, S100A10, VTA1, SRSF5, GFAP, DNM1, CLSTN1,
SLC25A18, RAB3A, RPL30, TF, ENPP2, LGALS1, SCG5, NDUFB2, RPS8, RPS18, SCOC, USP48, RPS29, CCDC92, DUSP12, RPS11, ALDOC, TRIR, MLF2, PTP4A2, VSNL1, NDUFV1, YWHAE, ARV1, RPL14,
AGAP3, COX6B1, RPL27, CRYAB, DMTN, TMEM130, AP2M1, RING1, PLCD3, PFN2, NEFM, EIF1, ISCU, DSTN, HSPA8, DYNC2I2, MT3, SELENOW, BASP1, MXRA7, ATP1B2, FAM133A, DDX39B, RPL28, TMSB4X,
ATP5F1D, PSMB6, NDRG3, YWHAB, RPS27A, NARS1, SERF1A, GLUL, FAM107A, TEX35, NOP53, ENC1, RPL27A, GNAQ, STXBP1, ANO3, FURIN, ATP5F1E, UQCRQ, OAT, PCSK1N, ATP5MC3, NPM1, PLEKHB1, THY1,
BLCAP, ARL6IP4, TTBK1, PAGE3, SERINC1, HNRNPH2, PPP2R1A, ADAR, SLC6A17, OLA1, FAU

Gene set: PONS
